Acyltransferase Activity, Transferring Groups Other Than Amino-Acyl Groups (GO:0016747)
Homo sapiens, Enrichr library GO Molecular Function 2026

Set type: genes annotated to a Gene Ontology molecular function
Resource: http://www.geneontology.org/

Genes (78):
LPCAT3 LCLAT1 CLN5 PLA2G4E PLAAT2 MBOAT7 DBT ZDHHC12 ASPG KAT2B KAT5 PLA2G4A SCP2 ELOVL2 ZDHHC6 ELOVL1 ZDHHC16 ZDHHC3 ELOVL7 PIGW ZDHHC18 SIRT2 ZDHHC7 ZDHHC5 ZDHHC4
PLA2G4C ESCO1 ZDHHC21 SPHK1 KAT6A LPGAT1 ZDHHC14 TMEM68 GLYAT ESCO2 PLD3 BAAT SIRT6 OSGEP ZDHHC15 ELOVL5 ELOVL6 ELOVL3 NAA16 EP300 ELOVL4 MBOAT4 SIRT4 PLAAT1 ZDHHC1
ZDHHC20 PLA2G15 OXSM PLAAT4 ZDHHC17 NAA15 ZDHHC2 DGAT2L6 ZDHHC13 ZDHHC8 CREBBP PLAAT3 GTF2B NAA10 TAFAZZIN PLAAT5 ZDHHC9 PLD4 HHAT ELP3 NMT1 LPCAT4 FASN KAT2A LIPT1
PORCN OSGEPL1 PNPLA1
